hESC Derived CD184+ Endoderm Cultured Cells
Homo sapiens, Harmonizome dataset Roadmap Epigenomics Cell and Tissue DNA Methylation Profiles

Set type: cell type or tissue
Association: gene-cell type or tissue associations by differential methylation of gene across cell types and tissues
Measurement: DNA methylation by bisulfite sequencing, MeDIP-seq, or MRE-seq

High dna methylation (624):
SYS1, ABCB5, SRC, NEXN, NR0B2, OLR1, EYA2, ALOX15B, BCL2L13, XRCC3, CLASP1, ACADSB, ENOPH1, LOC400684, VPS11, MIAT, RDH13, TTLL1, PSMD9, TRMT10A, FAM234A, CDH18, FAM90A25P, CIZ1, PLCE1,
PPIL2, SLC12A9, CCM2, TMOD1, MARK4, POLR3GL, ALOX5, DVL3, RNF2, TATDN2, NELFA, RLF, MRAP2, BCAS3, SGSM3, ABCA1, LCK, CD58, CIBAR1-DT, SPEG, TBC1D10C, ZSCAN16, SLC37A4, RBM15B, INO80,
ARHGEF3, MYO16, LRP8, CDH20, GNPNAT1, SLC9A5, BTNL9, PRKAR1B, PDZRN3, ST20, ARHGEF16, APOB, RAVER1, ADCY3, ST20-MTHFS, FAM217A, ST20-AS1, NFATC1, SH3TC1, SLC2A11, TMEM63A, ACAT2, DND1, HNRNPA1L2, CST7,
LTF, TAS1R2, ZC3H4, C17orf107, BAG6, CLDN23, KCND2, GTF3C5, KCNK10, AGGF1, GFPT2, GJA3, DTX2, VRTN, SYS1-DBNDD2, TMED7-TICAM2, TICAM2, MIR3618, ZBTB7B, MIR4297, CPT1A, NR1I2, SEMA3G, ADORA2A-AS1, SH2D3A,
AKAP8L, LIMCH1, PPFIA3, PRKCSH, STARD3, GRB10, ARMC7, NOSIP, SMARCA4, CARMIL3, FAM221A, WDR27, CTBP1, CFAP410, GABARAPL2, GCSAML-AS1, ADM5, DNAL4, CHD7, ERAS, NOLC1, LAMA4, RIN3, PLEC, ITGBL1,
BTBD19, SFT2D1, CREBBP, CHRNE, GCH1, MRPS21, LDB3, URB2, ANKRD20A19P, VASP, MGAT4C, ZNF28, LOC100505549, PRICKLE1, NUDT19, ROBO1, PHLPP2, CBLN4, CNGB1, XRN2, ADAT3, EHD1, SERHL2, SNRNP70, ST3GAL1,
SACK1H, SLC25A48, RPUSD2, IL2RB, NOB1, LOC349160, TRIM14, SLC16A4, MAPK4, PPP2R2D, CCKBR, HEG1, UCKL1, SCIMP, LRRC14B, UBTF, KCNK15, LUC7L, EP300, IKZF1, CD19, CNTN4, MIR548AP, DCBLD1, TXNRD1,
BHMT2, SPATA31C2, LARP4, ALKBH4, KREMEN2, LTB4R, CCNP, CLTC, LDHD, RAB28, BEND2, ZNF446, RAB31, MIB2, ZNF707, TNRC18, RAMP1, CHST9, FKBP11, AP1B1, IHO1, CD70, KIF21A, AQP4-AS1, TRIM8,
HDAC1, TUT1, DPH6, N4BP3, PCDHGB8P, AP4M1, MLPH, APBA3, RPL39L, ZNF143, PIAS4, CATSPERE, LOC100130950, ECI1, PDE12, RNF166, FPGT, BICRA, ATP6V0CP3, COL4A1, RHOXF1, LSM4, RBM33, BRD3, FNDC3B,
SLC16A14, RNF44, PIGT, RPL27, CACNG3, BASP1-AS1, BRD9, ST8SIA4, PTCH2, PDCL3, TFDP2, MRPS31P5, CCDC144CP, MRPL4, ARRB1, MFN1, MYH9, ZNF689, PLEKHH2, NFX1, FAP, PCDHB3, ZNF423, DNM2, LIMD1,
KIF3A, CYTH2, CLIP2, FAM228A, PRRX2, PDE11A, ACTMAP, EXOSC10, CMKLR2, APAF1, YDJC, ZBED3-AS1, CDC42BPB, ACSM1, PRKCD, IGLON5, KMT2D, IL15RA, TMEM209, MIR548AN, CILP2, SPAG5-AS1, RSKR, CDH19, TBC1D5,
PALM, HGC6.3, UNK, MDN1, RB1, DLC1, ZAP70, KIAA0232, ADAM32, SGPL1, SMAP2, CLEC16A, LOC100506122, XRCC6P5, MXRA8, EPHA1-AS1, ANKRD12, YWHAQ, RGL1, NT5M, POLR3K, FAM222B, NLRP2, HUNK, PLEKHG3,
SIRT2, APOBEC3D, LNX2, KLHDC7B, ZSCAN12P1, ELF3, PDIA3, C1QTNF8, EID3, TPST2, NSMCE1, EFEMP2, TRIM60, SLC9A7, ZDHHC20, IGF2BP3, SPATS1, SHTN1, ZNF662, MYO5A, PDE9A, FOXN1, EXOC7, LINC00028, ARHGEF10L,
DGCR8, SLC7A7, CCDC40, SPG21, ST3GAL2, GAL3ST3, ITPR2, TRMT44, SETD1B, VPS18, LY75, LY75-CD302, CD5, PPP1CA, ODF2, SDR42E1, RNF41, NXNL2, PRC1-AS1, ATXN2, TDRD5, GCAT, WDR1, CCDC166, AVPR2,
CFAP92, VPS13B, MGLL, HDAC8, UBQLN3, MAEL, RHBDD3, NANOS2, SGCG, DNAH6, HUWE1, ANKRD13C, BICRAL, SALL3, PEMT, HPDL, TRPC4, CSNK1G2, HYLS1, NLGN4Y, KCNS1, ENPEP, GATD3, COX5A, LOC730102,
MRPL55, KLB, SAMD4A, TMEM132E, DENND2D, NUP54, PRC1, METTL15, ARSK, SOST, IFT38, CELF6, FHIP1B, ADORA3, FAT3, PCYT1A, CHDH, USH1G, DUOXA2, ITPKB, ZNF875, SSH1, F2R, HLA-J, RFX4,
SLC27A1, CLPSL1, ACSL5, CES1, DNAAF5, PCDHB16, LGALS8-AS1, KPNA6, ZMYND8, EGFLAM, SDHAF2, PCSK6, R3HDM2, TOM1L2, DDX42, IGFBP2, VIT, ERBB2, KLHL25, PPP1R13L, CACNA1C, DDAH2, GOPC, IGDCC4, HLA-G,
HERC2, TRPM4, AMIGO3, LINC00880, RCL1, FYTTD1, CHAF1A, HS6ST1, FFAR1, APLNR, MRPS23, PVRIG, FAM13B, ZFAND3, TRANK1, ITGB3BP, SLC35D3, LOC646862, ZSCAN21, ZC3H7B, PARD6G-AS1, HLA-H, BIN1, DNAJC5, PRSS50,
ANTXR2, ISG20, CLTCL1, LRRC72, TUBB8, PMEPA1, ATAD5, IRAK3, SBK1, H3C3, SNX8, CLEC11A, POLR3E, TMEM185A, HMGA2, ATF5, PTGR1, MIR4751, TBC1D17, EDEM2, GPT2, NFKBIB, FLJ23867, TBC1D22B, AOC2,
STC2, LOC375196, AFF1, SPRED3, CAP2, ST18, MIR1914, CNOT12, FAM222A-AS1, CHMP1A, WDR86, ITPRIPL2, GSTT2, CACNA1D, DDX51, TRAF2, EEF1AKMT1, GPATCH3, DAPK1, ADGB, SPATA21, KIF7, ATXN7L3, SRRT, PXMP4,
TCP11, MYCN, SRD5A3, ZNF70, DMRTB1, CLYBL, CNTNAP3, MLEC, TRIM31, CLPX, FCMR, MBD3, NEK6, RIMS2, ANXA7, GET3, MYO9B, NEIL1, ANKRD27, AGBL2, MKLN1, NECTIN2, NT5C1B-RDH14, WNK2, USP43,
CRCT1, UBA6, NCKIPSD, PRKAR2A, CDC37, MXRA5, ENTR1, APBA2, HACL2, SULT1A1, UMOD, GRAMD1B, LINC02872, PTGER3, GAD1, DDX49, LAMB2, NUPR2, TBC1D9, POLDIP3, AP4E1, C10orf105, PLXND1, PDGFRL, EMC9,
NALCN, SHPK, TESC, SDK1, EIF2AK1, CERCAM, RNU5F-1, ZNF541, NF2, PDE3A, HCFC1, ATP6V0D1, ELK3, WWC3, CADM4, RBPJL, PARD6G, TSPYL5, SCP2, HIC2, PEX11G, ACVR1B, SH3BP4, SMG9, ABCC13,
TTLL2, KIAA1958, SSU72, KRT71, CHLSN, PRICKLE3, CTSB, UQCR11, HIPK3, ZNF765, EPHA1, KANK2, TMEM129, ADNP2, SORBS2, FARSA, ZNF311, PHRF1, TLR6, NT5C1B, DPP3, ADARB2, CALM3, IGSF9B, ZNF672,
DNAJC13, SUGP2, TELO2, YTHDF1, DECR2, TOP3B, FITM1, BRAF, COPZ2, MKRN3, LOC286059, DRC4, AGAP1, MPZ, MECP2, NOP14-AS1, ADAD1, CCNL2, CCNL1, MTA1, MAIP1, PTGFRN, BHLHA9, RMDN3

Low dna methylation (966):
RASSF8-AS1, GRSF1, IVNS1ABP, PCYT1B, UHRF2, PTPRN2, SERF2, SEC61G, TOMM20L, RASSF8, DPPA4, LRIG3, C8orf33, KRT18, TRAM1, ZNF608, TSPAN7, NME2, KIAA0753, AXDND1, GTF2I, TDP1, RCN2, TUBA1C, CENPK,
TCF15, SLCO1A2, LOC100128239, OBP2A, MYOCD, USP28, AKR1A1, PRDM10, ZNF789, RNF19B, TMEM229A, HNF4G, MEIG1, CD300A, WRNIP1, GNAI1, BLOC1S5-TXNDC5, SHMT1, MORF4L1, DIP2B, MRGPRG, TOP2B, MYO5C, TMEM191B, KRABD2,
FADD, WT1, C8orf34, NSMCE2, TLK1, NAA50, CA13, LOC654841, WDR35, PSENEN, CCDC102B, ANO9, FUBP3, TERF2, KCNA7, ZKSCAN3, LOC100507634, LOC541467, SAXO4, STRBP, PPM1A, NBR1, LRP12, SYNCRIP, NXF5,
PON2, NLRP11, COPG2, TSGA13, DUSP11, CSMD1, MIR4785, RYK, SPTBN1, GMEB1, IGSF3, LRAT, ZNF664, PZP, THRB-AS1, ELL3, ZNF565, OCM, EXOC6, SLAIN1, RAI14, SIMC1, ZNF717, RYR2, AGFG1,
FOXB1, HS1BP3, DNAH11, ZNF445, UBXN2B, UHMK1, CCSAP, LOC100507557, GPIHBP1, HDAC6, DNAJC11, TM2D1, TKTL1, LYPD6, ZNF426, B4GALT1, KIFC1, BTBD1, RAB5IF, ANKRD39, FZD4, ZIC3, AK9, RDX, SET,
PRR7-AS1, INTS6L, XKR7, MIR4479, SLC28A2, GDI2, CDK18, ACSL1, UNG, RBMS2, LOC285847, AGPAT1, CAMKMT, RUSF1, LOC286083, ZDHHC2, MATCAP2, CISD3, TMPRSS12, PTPRT, MTRES1, HMGA1, DPYSL3, PUS10, WDSUB1,
TIMM50, SFPQ, SELENOT, SEMA3C, ADAMTS9-AS2, CDK5RAP2, KLHL18, MASTL, MEI1, APP, LINC00571, UBAP1, MAP3K1, PKHD1, SELENOI, FBXO7, SPOCK3, UCHL1, GABBR2, GANAB, SCYL3, KIAA1191, C15orf40, CLASP2, ARHGAP21,
HDDC2, GLUD1, MGAT4A, PHACTR3, TUG1, SERPINF2, CCN1, CD72, PDE3B, PCNX1, COQ5, CDKL5, GPSM2, CDH9, RLIM, CEP104, STX10, COL6A6, LOC283731, ZG16B, PCDH11X, KBTBD2, YES1, ADGRG3, SP3,
HNRNPU, NUDT10, MCM9, WNK1, KDSR, HMGN1, E2F8, NKX3-1, FAM168B, LOC101054525, ADNP, TBC1D23, XRN1, C1GALT1C1, FRMD6, ARAP2, RPN1, EPB41L4A, MAP3K21, RNF145, GGPS1, DTWD2, TTC3, TWSG1, RBMX2,
JKAMP, NAMPT, MLH3, RHOBTB3, CARMIL1, NCF1C, DPYD, SLC15A2, TMEM50B, SESN3, CALCR, MYCBP2, ELK4, SPOPL, POFUT1, LOC643201, COL4A5, DPYD-AS1, ADAM5, COL28A1, LOC100130849, NEDD4, GALK2, GHDC, CFAP47,
UBR2, HPRT1, SP4, ATRNL1, ST3GAL5, SLC25A5-AS1, LOC283335, ASF1A, MIR548F1, RNU6-72P, TRIP13, ZBTB11-AS1, RCAN2, KIN, CHAMP1, TMEM71, NFKB1, KLHL3, CEP43, NDUFA1, YWHAH, YWHAH-AS1, PRUNE2, LONRF2, PIP5KL1,
YBX1, SRSF6, GALNT11, PCSK7, RBBP7, FCHSD1, TAF10, ARHGAP26, SLC44A1, DLG1, GNGT1, RBP7, SNAP25-AS1, FRRS1, RAD23B, RNF32, PAFAH1B2, KCNMB2, ZNF492, SOX12, BMI1, SNW1, SLC35G2, MYO9A, LOC442028,
MIR548A2, CDK19, ARHGAP29, SLC4A10, LOC283914, QRSL1, CCDC134, EIF4G2, FAM171A1, SH3BP2, PRP4K, GNL3L, KIF3B, RFC4, MEX3C, USP3, CHIT1, ARFIP1, CDON, NRG3, PRAMEF1, SNCAIP, SLC39A10, ANKRD24, POLR1A,
TMEM165, HMOX2, HAPLN3, PIP5K1P1, CAPN1, ENAH, NR1D2, AGXT2, PDGFC, DCAF13, SLC25A32, LAIR1, PIPSL, PKD2, SNX4, CCNE1, PTHLH, KIF4A, SYT14, LINC01547, LILRB1, ARHGAP17, NAP1L2, FAM47E, ADGRL2,
UBQLN2, FERMT2, DCAF12, MED17, SRSF9, SYN2, MAP2K4, WASF1, ITGAM, SOS1, COQ2, LOC100129917, DUSP1, ZNF41, KLF2, LPP, CUL3, TTC9, ATP6V0A4, ZNF815P, TMEM158, ANKEF1, SH3GL3, GIPC3, MRGPRG-AS1,
TADA1, DDI2, TULP2, UBE2Z, ZFP90, LINC00424, PCBP1, DUX4, INTS14, PTEN, FBXL14, NCAM2, KLC2, ISCA1, PLIN1, FOXD1, CDC25A, SH3TC2, ELP6, LANCL1, DKC1, SOX3, CIROZ, KCTD6, SPCS1,
ESCO1, TRIM51, NGF, IMPACT, STAT1, SENP5, PRDX1, LCA5L, CITED1, GABPB1, GABPB1-IT1, GABPB1-AS1, YAP1, SH3BGR, UBE2A, PLPP3, CDKN2AIP, USP24, GNAS, CFL2, OTOG, TEKT4, TRIML1, POLR2J, NXF2,
TCP11X2, CLDN17, NANOS1, PRORP, SLC38A9, SLC25A36, UBC, ZNF467, PML, UBE2B, FBXO33, SUOX, SLC25A4, ELP4, COBLL1, SLC7A4, PIGZ, ACSL4, ANKRD45, LMNB1, CEP68, ELAVL2, CLBA1, STIP1, FAAH2,
DIS3L, CDH6, SLC35D1, KHDRBS3, ATP6V1H, ZNF337, ARMC5, EPM2A, DENND5B, HES4, MIR337, THTPA, INPP5B, PPP3CA, PPP2CB, BAG1, LUC7L2, ZFHX2, TRIM16L, RANBP9, TMPRSS7, ATL3, CACNA1C-AS1, SREK1, ROS1,
TMEM72, TACR2, GJB1, TXN2, GCLM, CDC6, NTNG2, RPS6KC1, GFER, PTDSS1, HTATSF1, ANKRD30BP2, SEC24B-AS1, LINC00662, NSUN5, CEBPB, SLF2, DLGAP1, LY9, ARHGAP28, PUM2, TBP, LARP6, GLUL, INTS8,
MICU3, DZANK1, GLT1D1, MIR9-2HG, UBE4B, TIMM8A, DCAF8, CREB1, CDH3, PPP1R35, DCAF4L1, SERGEF, PGR, ZNF442, TTC39C, FOXC1, PMPCA, GRTP1, ZNF449, PGLS, ADD2, MTMR14, C17orf67, C2orf76, DBI,
WEE2-AS1, FOXO3B, NRM, COPS9, FBXO11, MOCS1, FBN1, HBP1, CHST2, RRAGC, NPC1, RNF182, MTSS2, TIMM17B, PSMG4, GPR32, MMGT1, FAM168A, CRTAC1, LOC284798, SEC63, FAT4, SUPT20HL2, CD4, SYT6,
RTL1, USP22, ZBTB32, EBPL, CSNK1G3, ITGB1, PDCL, PTPN3, ACY3, SCCPDH, MAVS, KLLN, SLC7A10, CYYR1, PTBP3, LAMTOR4, IL12RB2, TEKT4P2, MAT2A, TENT4B, RIPPLY2, ZNF57, RTN3, MAP7D3, LOC100506368,
EOMES, DNAJB14, ZNF804B, CTSZ, EPOP, HDIP1, EFNA4, TOB1, LRGUK, RBM3, ZPBP, TOX, SMPD3, NGRN, THAP8, MYEOV, ZIC2, SNTB2, NR3C1, REV3L, TTLL13, TAF12, ANGEL1, CANX, PTPN9,
CSNK1A1, SERPINB13, MBTPS2, N4BP2L2, FLYWCH2, ATPAF1, NOS2, FAM50A, TMEM54, FUT2BP, DIPK2A, ZNFX1, ZFAS1, RGL4, FAM66C, ZNF286B, AURKAIP1, ZNF318, ZXDC, ACER2, RP2, XPO5, PSMD6, VBP1, PLSCR1,
GNAS-AS1, LDAH, SIDT2, SNORD115-15, ANKRD30A, ZBTB18, MST1P2, TMEM242, MSH5-SAPCD1, TTC14, MAGT1, MMP11, PTGES2, PHLDA1, GFOD1, EFCAB14, BBS9, DEFB124, MIR1281, TCERG1, LOC100129027, ADIPOR1, FJX1, ZZZ3, SIPA1L3,
GUSBP11, BTBD3, PIKFYVE, RPS6KA5, PRR25, H2AC6, DEPTOR, EFNA5, FLRT2, LOC440173, TAPT1, LOC100289561, ZNF81, PNPLA7, C9, PLCL1, UBE2E1, HELQ, TPMT, RNF121, SLC6A19, SLC9A6, NT5C3B, SPHK2, AHCTF1P1,
ZNF3, CLEC12A, FOXO3, MRPS25, YEATS4, DNAI2, SNX30, KANSL1, TXNL4A, LOC101448202, SSX2, SSX2B, PAXIP1, SH2D2A, FOXG1, GLCCI1, BDNF, ATG2B, GSKIP, ITGA9, NDUFA6-DT, ARK2C, TBX4, MAML1, PAPLN,
ANKRD40, PRDX5, KRT16P1, CD99L2, PLB1, PPARGC1A, DOP1A, CLVS2, RAD18, ST8SIA6-AS1, ST8SIA6, BORCS8-MEF2B, RAB2A, RTL8C, MPND, ATPSCKMT, PHAX, CYP27B1, CLMB, LINC00523, ACOX1, NAPEPLD, RAD51B, SOX21, GPCPD1,
GALNT9, IGHD, CEP135, AP1S2, ZNF275, MKI67, PHF24, BPNT2, DLGAP5, NDUFB2-AS1, NDUFB2, TNFRSF21, SLC22A1, GSPT1, CLDN11, ROCK1P1, SH2D4B, RTKN2, SDS, NMU, PRKCA, PLEKHM1P1, NHLRC2, TAFA1, MEF2B,
SENP7, LGALS3BP, NORAD, NME1-NME2, LRPAP1, TFAP2A, SYNE2, SP5, CHEK2P2, PLEKHB2, CPNE7, FAM74A3, TMEM65, GADD45GIP1, SLC25A38, PROK2, PHF1, GNG4, FTHL18P, VSTM2A, SMIM35, WRN, RAB36, ZNF714, VMA21,
GAB1, HECA, TNKS2, CCDC160, IGHG1, ZMAT1, ZNF185, MARF1, GRAP2, GOLGA4, PIK3CA, PAAF1, ATP1B3, GSR, CEP44, CAPS2, CYP2D6, PLK5, MIS12, FXR2, SHBG, EFR3A, CNDP2, ARAF, FLJ31104,
AATF, IL6ST, HHATL, KCNMB4, TTYH1, ATF1, AHRR, SYNPO2, ATOX1, ARF1, ZFR, PEX11A, CAPN8, VWC2, ADAP2, MUC2, MIS18A, ID2, KHDRBS1, PDP1, USHBP1, PEG10, SEPTIN7P9, TMEM171, CCDC110,
ARHGEF9, FLJ44313, PCDH19, C2CD2, RNPS1, FAM169A, LOC100134868, SLC45A3, STRIP1, F8, FUNDC2, IFNL3, ARRDC3-AS1, CDH1, ARL4D, NBPF8, EPS8, CHST7, MEIS2, FAIM2, TUFM, NDUFAB1, ATOSA, USPL1, DYNLL2,
MTF1, LINC00544, TM4SF4, EVI5L, RRM2, GPR50, EIF4ENIF1, SAV1, MSH6, ENPP1, C10orf71, ZMYM5, MED21, ADGRE3, CCDC144A, MOSPD2, FANCB, MOG, GRM5, SCPEP1, ADCK1, ANKRD30BL, HNRNPUL1, CEND1, INIP,
AOPEP, CRTAP, PGK1, XYLB, NMUR1, SKIL, OLFM3, PVALB, CMC4, MTCP1, RPL36A, TCEA1, PIGA, CD300LF, ZNF354A, DIAPH2, SCAF4, FRG1BP, SLITRK3, CA5BP1, TGFA, ZBTB33, LOC100288911, YIPF6, MELK,
OCEL1, PGP, PGM3, RBM17, LSM11, ZNF490, DGCR6L, WNK3, EIF3J, HCAR2, SPRYD7, IGHE, ERMP1, TMEM156, MAPK8IP1, SUGP1, FSCN1, SLC25A14, VDAC2, LOC100507501, PNCK, SLAIN2, AQP11, EPC2, PEX5,
PORCN, SOX6, CDKN1C, RTRAF, RIOK1, CYP2F1, GRIA3, RAB8B, ST3GAL6, ACVR2B-AS1, MIR4635, B3GAT2, CPNE5, ANKRD29, TTBK2, TIAM1, AZIN1, ACTR6, EEA1, AGAP5, BMS1P4, VEGFB, FAM156A, SHISA6, ATG4A,
PSMD10, EOLA2-DT, CLCNKB, ALKBH5, TMEM161B-DT, MC2R, LOC100505776, WHAMMP2, EYS, SOCS6, C1S, TNPO1, PAQR8, NOC4L, TAF5L, PDS5A
